Set: secretion by cell (GO:0032940)
Species: Drosophila melanogaster
Database: FlyEnrichr library GO Biological Process GeneRIF Predicted zscore
Set type: genes predicted for the term from their co-expression with genes already linked to it

Genes (80):
- 18w (18 wheeler)
- bowl (brother of odd with entrails limited)
- br (broad)
- Cad96Ca (Cadherin 96Ca)
- Cad99C (Cadherin 99C)
- ci (cubitus interruptus)
- Cirl (Calcium-independent receptor for alpha-latrotoxin)
- Dad (Daughters against dpp)
- dally (division abnormally delayed)
- Dlish (Dachs ligand with SH3s)
- Dll (Distal-less)
- dpp (decapentaplegic)
- drpr (draper)
- ds (dachsous)
- ec (echinus)
- EcR (Ecdysone receptor)
- ed (echinoid)
- Egfr (Epidermal growth factor receptor)
- emc (extra macrochaetae)
- Eph (Eph receptor tyrosine kinase)
- esn (espinas)
- exd (extradenticle)
- Fas3 (Fasciclin 3)
- fj (four-jointed)
- fng (fringe)
- ft (fat)
- fw (furrowed)
- fz2 (frizzled 2)
- Gfat1 (Glutamine:fructose-6-phosphate aminotransferase 1)
- Gli (Gliotactin)
- GNBP3 (Gram-negative bacteria binding protein 3)
- grh (grainy head)
- gukh (GUK-holder)
- gzl (godzilla E3 ubiquitin protein ligase)
- heph (hephaestus)
- if (inflated)
- ihog (interference hedgehog)
- Inx2 (Innexin 2)
- Inx3 (Innexin 3)
- Itpr (Inositol 1,4,5,-trisphosphate receptor)
- kkv (krotzkopf verkehrt)
- knk (knickkopf)
- Lrt (Leucine-rich tendon-specific protein)
- ltl (larval translucida)
- mew (multiple edematous wings)
- mirr (mirror)
- modSP (modular serine protease)
- mth (methuselah)
- Ncc69 (sodium chloride cotransporter 69)
- noc (no ocelli)
- Nrg (Neuroglian)
- Nrx-IV (Neurexin IV)
- numb (numb)
- ogre (optic ganglion reduced)
- Pcf11 (Pcf11 cleavage and polyadenylation factor subunit)
- pk (prickle)
- Psi (P-element somatic inhibitor)
- qsm (quasimodo)
- rols (rolling pebbles)
- sano (serrano)
- sas (stranded at second)
- Sema2b (Semaphorin 2b)
- Ser (Serrate)
- shf (shifted)
- shg (shotgun)
- sinu (sinuous)
- stan (starry night)
- svp (seven up)
- TBPH (TAR DNA-binding protein-43 homolog)
- tkv (thickveins)
- tnc (tenectin)
- Toll-7 (Toll-7)
- trn (tartan)
- tsl (torso-like)
- uif (uninflatable)
- vari (varicose)
- wg (wingless)
- wit (wishful thinking)
- wnd (wallenda)
- Wnt5 (Wnt oncogene analog 5)
